Abnormal Cell Nucleus Morphology MP:0003111
Mus musculus, Enrichr library MGI Mammalian Phenotype Level 4 2024

Set type: genes associated with a phenotype
Resource: http://www.informatics.jax.org/

Genes (54):
- Aurka (aurora kinase A)
- Aurkb (aurora kinase B)
- Birc5 (baculoviral IAP repeat-containing 5)
- Borcs6 (BLOC-1 related complex subunit 6)
- Bub3 (BUB3 mitotic checkpoint protein)
- Cdca8 (cell division cycle associated 8)
- Cdk1 (cyclin dependent kinase 1)
- Cdk5rap2 (CDK5 regulatory subunit associated protein 2)
- Cenpa (centromere protein A)
- Cenpc1 (centromere protein C1)
- Cep135 (centrosomal protein 135)
- Chchd10 (coiled-coil-helix-coiled-coil-helix domain containing 10)
- Chek1 (checkpoint kinase 1)
- Dnase1l2 (deoxyribonuclease 1-like 2)
- Epb41l5 (erythrocyte membrane protein band 4.1 like 5)
- Ercc1 (excision repair cross-complementing rodent repair deficiency, complementation group 1)
- Ercc6l (excision repair cross-complementing rodent repair deficiency complementation group 6 like)
- Espl1 (extra spindle pole bodies 1, separase)
- Ewsr1 (Ewing sarcoma breakpoint region 1)
- Fan1 (FANCD2/FANCI-associated nuclease 1)
- Gadd45a (growth arrest and DNA-damage-inducible 45 alpha)
- Gmcl1 (germ cell-less, spermatogenesis associated 1)
- Gmnn (geminin)
- H3-3A
- Htt (huntingtin)
- Krt17 (keratin 17)
- Lats2 (large tumor suppressor 2)
- Lbr (lamin B receptor)
- Lemd3 (LEM domain containing 3)
- Lmna (lamin A)
- Lmnb1 (lamin B1)
- Mcm2 (minichromosome maintenance complex component 2)
- Mcm4 (minichromosome maintenance complex component 4)
- Mcm8 (minichromosome maintenance 8 homologous recombination repair factor)
- Mcm9 (minichromosome maintenance 9 homologous recombination repair factor)
- Mecp2 (methyl CpG binding protein 2)
- Neat1 (nuclear paraspeckle assembly transcript 1 (non-protein coding))
- Nsmce2 (NSE2/MMS21 homolog, SMC5-SMC6 complex SUMO ligase)
- Pds5b (PDS5 cohesin associated factor B)
- Pfn1 (profilin 1)
- Pik3r2 (phosphoinositide-3-kinase regulatory subunit 2)
- Plpp7 (phospholipid phosphatase 7 (inactive))
- Rab10 (RAB10, member RAS oncogene family)
- Rbm19 (RNA binding motif protein 19)
- Rmp64 (ribonuclease MRP subunit p64)
- Rnf43 (ring finger protein 43)
- Syne2 (spectrin repeat containing, nuclear envelope 2)
- Tdp2 (tyrosyl-DNA phosphodiesterase 2)
- Tgfbi (transforming growth factor, beta induced)
- Tor1a (torsin family 1, member A (torsin A))
- Tor1aip1 (torsin A interacting protein 1)
- Ttyh1 (tweety family member 1)
- Tyr (tyrosinase)
- Zmpste24 (zinc metallopeptidase, STE24)
